Factor: rnt-1 (Runt-related transcription factor rnt-1) (part 2 of 2)
Species: Caenorhabditis elegans
Database: GTRD 18.06
Method: at least one ChIP-seq meta-cluster of the factor in the promoter, -1000 to +100 bp from the transcription start site

Bound genes, continued:
K01A6.9, K01G5.10, K02A11.10, K02A4.4, K02A4.9, K02A4.t1, K02A4.t2, K02A6.3, K02B9.6, K02B9.9, K02C4.2, K02C4.7, K02C4.8, K02D10.8, K02D7.7, K02D7.8, K02D7.t1, K02E2.12, K02E2.6, K02F2.11, K03B8.18, K03B8.t1, K03E5.6, K04A8.t2, K04B12.2,
K04B12.8, K04C1.2, K04D7.17, K04G2.15, K04G7.1, K05C4.2, K05C4.7, K05F1.6, K06A4.13, K06A4.t1, K06A9.2, K06A9.3, K07A1.19, K07A1.t1, K07A3.5, K07B1.7, K07C10.5, K07C10.6, K07C10.t1, K07C11.11, K07C5.11, K07C5.13, K07C5.3, K07D4.2, K07E12.6,
K07E3.1, K07H8.14, K08B5.2, K08B5.5, K08B5.t1, K08D10.13, K08D12.3, K08E7.11, K08E7.12, K08E7.t1, K08F11.6, K08F11.7, K08F9.4, K10B4.8, K10B4.9, K10C3.10, K10D2.10, K10D2.5, K10H10.11, K11C4.6, K11D2.4, K11D9.6, K11E4.10, K11E4.7, K11E4.9,
K11E4.t2, K11E4.t3, K11E4.t6, K11H12.12, K11H12.13, K11H12.8, K11H12.t1, K11H3.11, K11H3.9, K11H3.t2, K12H4.10, K12H4.5, K12H4.t1, kars-1, kcc-2, kgb-1, kin-1, kin-29, kin-32, klc-1, kle-2, klp-11, klp-13, klp-18, knl-1,
knl-2, krr-1, kup-1, kvs-3, lact-9, lam-1, larp-1, larp-5, lbp-2, lcmt-1, ldh-1, ldp-1, lec-1, lec-5, lect-2, lelo-4, lem-2, let-2, let-268, let-607, let-630, let-70, let-721, let-754, lev-11,
lev-9, lfor-2, lgg-1, lgg-2, lias-1, lido-7, lig-4, lim-8, lin-13, lin-15B, lin-23, lin-28, lin-35, lin-36, lin-39, lin-45, lin-46, lin-53, lin-59, lin-66, lin-7, lin-9, linc-103, linc-129, linc-133,
linc-153, linc-2, linc-22, linc-27, linc-43, linc-44, linc-54, linc-58, linc-78, linc-81, linc-82, linc-84, linc-91, linc-92, lis-1, lit-1, LLC1.120, lmd-3, lmp-1, lmtr-3, lntl-1, lpd-2, lpd-9, lpr-2, lrk-1,
lron-10, lrpr-1, lsd-1, lst-5, lst-6, lsy-12, lsy-2, ltah-1.1, ltd-1, M01E10.5, M01E10.t1, M01E5.t1, M01F1.9, M01H9.3, M02B7.2, M02B7.7, M02F4.11, M02F4.12, M02F4.t1, M02F4.t2, M03A8.6, M03C11.3, M04B2.11, M04B2.12, M04F3.4,
M106.6, M163.19, M18.11, M18.12, M28.13, M57.t1, M7.15, M79.11, M79.14, M79.2, M88.10, mab-21, mab-3, madd-3, madf-11, madf-9, mafr-1, mai-1, malt-1, mans-3, maph-1.1, mars-1, mask-1, math-33, mbf-1,
mbk-1, mboa-3, mboa-7, mccc-1, mcm-3AP, mcp-1, mcrs-1, mdf-2, mdh-1, mdl-1, mdt-1.2, mdt-22, mdt-6, mdt-9, mef-2, meic-1, mel-26, mel-32, melo-2, mep-1, mes-6, mesp-1, met-1, metl-1, metr-1,
mex-1, mff-2, mfsd-13.1, mgrn-1, mib-1, mics-1, micu-3, mif-4, mig-22, mig-38, mig-5, mir-229, mir-353, mir-52, mir-54, mir-55, mir-5549, mir-5595, mir-56, mir-57, mir-64, mir-65, mir-66, mir-80, mir-8186.2,
mir-8192, mir-8209, mir-8212, mix-1, mlc-1, mlc-2, mlcd-1, mlk-1, mma-1, mnk-1, mob-3, mog-3, mog-4, molo-1, mom-1, mppb-1, mpz-3, mpz-5, mrck-1, mre-11, mrg-1, mrp-5, mrpl-12, mrpl-15, mrpl-18,
mrpl-23, mrpl-36, mrpl-40, mrpl-44, mrpl-47, mrpl-49, mrpl-55, mrpr-1, mrps-17, mrps-28, mrps-35, mrps-7, mrt-2, msp-52, msra-1, mtcu-2, mtm-3, mtm-5, mtm-9, mtrf-1L, mtss-1, mtx-1, mup-2, mut-15, mxl-3,
myrf-1, mys-1, nap-1, nasp-2, ncs-2, ncs-3, ncs-4, ndab-2, ndc-80, ndrr-2, ndua-2, ndua-8, nduc-2, nduf-11, nduf-2.2, nduf-7, ndus-8, nduv-2, nduv-3, ndx-6, nep-25, nep-26, nfx-1, nfya-1, ngat-1,
nhl-1, nhl-2, nhr-1, nhr-119, nhr-142, nhr-255, nhr-3, nhr-32, nhr-34, nhr-35, nhr-40, nhr-47, nhr-48, nhr-49, nhr-58, nhr-64, nhr-66, nhr-78, nhr-87, nifk-1, nipi-3, nmad-1, nmat-2, nmt-1, nol-10,
nol-56, nol-58, nola-3, nos-3, nosr-1, npp-11, npp-12, npp-13, npp-14, npp-18, npp-22, npp-23, npp-3, npp-6, npp-8, nra-2, nrd-1, nrde-2, nrde-4, nrf-5, nse-4, nsf-1, nspc-17, nspf-1, nssp-20,
nstp-10, nsun-1, ntl-11, nuaf-1, nuaf-6, nucb-1, nucl-1, nurf-1, oac-33, obr-4, odr-4, oga-1, ogt-1, ost-1, otub-1, otub-2, paa-1, pab-1, pab-2, pabp-2, pak-2, pap-1, paqr-1, par-1, pas-1,
pas-3, pas-4, pas-5, pash-1, pat-10, pat-3, pat-6, pbrm-1, pbs-1, pbs-3, pccb-1, pcf-11, pch-2, pck-1, pck-2, pcm-1, pcn-1, pcrg-1, pcyt-2.2, pde-12, pdhk-2, pdi-2, pdi-3, pdi-6, pdp-1,
pdtf-1, pdzd-8, peb-1, pek-1, perm-3, pfd-1, pfd-4, pfd-5, pfd-6, pfn-2, pfn-3, pfs-2, pgm-1, pgph-3, phb-1, phb-2, phip-1, phka-1, pho-11, pign-1, pinn-1, pir-1, pir-2, pis-1, pix-1,
pkc-3, pkg-2, pkhm-2, plag-15, pld-1, plin-1, plpp-1.2, plrg-1, pmpl-1, pola-1, pold-1, pole-1, polq-1, pop-1, popl-1, ppcd-1, ppgn-1, pph-4.1, ppk-3, ppm-1.A, ppm-1.G, ppm-2, pptr-2, pqbp-1.2, pqn-20,
pqn-21, pqn-48, pqn-51, pqn-53, pqn-59, pqn-68, pqn-70, praf-3, prel-3, prk-1, prmt-1, prp-18, prp-19, prp-40, prp-8, pry-1, psf-1, ptp-3, ptr-24, ptrn-1, puf-9, pvf-1, pxd-1, pzls-1, R01B10.2,
R01B10.7, R01E6.10, R01E6.11, R01E6.16, R01E6.18, R01H5.2, R01H5.t1, R02D3.8, R02D5.14, R02D5.21, R02D5.23, R02F2.1, R03G8.4, R04A9.t1, R04D3.t2, R04D3.t3, R04F11.2, R04F11.5, R05D7.2, R05F9.14, R05G6.5, R05H5.3, R06C1.4, R06F6.12, R07B1.16,
R07B1.20, R07B1.23, R07B7.20, R07E3.4, R07E4.3, R07E4.5, R07E5.17, R07G3.12, R07G3.14, R07G3.16, R08C7.12, R08C7.16, R08D7.4, R09A8.7, R107.5, R10D12.13, R10E11.10, R10E12.5, R10E12.8, R10E4.1, R11.t1, R11.t2, R11.t3, R12C12.13, R12C12.6,
R12C12.8, R12E2.13, R13A5.7, R13G10.5, R13H4.2, R144.16, R148.3, R151.1, R151.11, R151.12, R160.11, R166.11, R166.2, R173.10, R173.9, R186.3, R186.8, R53.11, R53.4, R53.9, rab-1, rab-11.1, rab-5, rab-7, rabi-1,
rabr-1, rack-1, rad-51, rae-1, ragc-1, ran-3, ran-5, ras-2, rbbp-5, rbc-2, rbd-1, rbg-2, rbg-3, rbm-39, rbr-2, rcat-1, rcor-1, rde-10, rde-2, rde-8, ret-1, rfc-4, rfl-1, rga-1, rga-8,
rgr-1, rheb-1, ric-3, rict-1, rig-6, ril-1, riok-1, rme-4, rmh-2, rncs-1, rnf-121, rnh-2, rnp-2, rnp-6, rog-1, rom-4, romo-1, rpa-2, rpb-12, rpb-3, rpb-6, rpc-1, rpl-10a, rpl-10L, rpl-11.2,
rpl-14, rpl-15, rpl-18, rpl-18A, rpl-22, rpl-23, rpl-23A.2, rpl-24, rpl-26, rpl-27A, rpl-28, rpl-29, rpl-3, rpl-30, rpl-31, rpl-35, rpl-36, rpl-37A, rpl-4, rpl-41.2, rpl-5, rpl-6, rpl-7, rpl-7A, rplp-2.1,
rpn-11, rpn-2, rpn-3, rpn-5, rpn-7, rpn-9, rpoa-12, rpr-1, rps-10, rps-12, rps-13, rps-14, rps-15, rps-17, rps-19, rps-23, rps-24, rps-25, rps-26, rps-28, rps-3, rps-3A, rps-4, rpsa-1, rpt-2,
rpt-6, rpy-1, rrsr-1, rsa-2, rsl-24D1, rsp-6, rsp-7, rsr-1, rsu-1, rsy-1, rtcb-1, rtw-6, ruvb-1, sac-2, sahd-1, sam-4, san-1, sas-4, sav-1, sax-2, sax-7, sca-1, scc-1, scc-2, sco-1,
scpl-1, scpr-1, scyl-1, sdc-2, sdha-1, sdz-1, sdz-35, sec-12, sec-15, sec-23, sec-24.1, sec-3, sec-5, sec-61.B, sec-61.G, seip-1, sel-10, serp-1.1, set-16, set-2, set-21, set-26, set-4, sftb-1, sfxn-5,
sgn-1, sgt-1, shc-1, shk-1, simr-1, sin-3, sip-1, sir-2.1, sir-2.2, ska-1, ska-3, skr-19, slc-25A42, slc-36.4, slc-5A12, sld-2, slrp-1, sls-2.1, sls-2.13, sls-2.16, sls-2.19, sls-2.2, sls-2.4, sls-2.5, sls-2.7,
sls-2.8, sls-2.9, slt-1, sluh-7, sly-1, sma-2, sma-9, smc-3, smc-5, smc-6, smcl-1, smcr-8, smp-1, smp-2, smrd-1, sms-2, smu-1, smu-2, smy-2, smy-3, sna-2, sna-3, snai-1, snf-10, snf-11,
snfc-5, snr-1, snr-4, snrp-3, snrp-40.1, snu-13, snx-13, snx-17, soc-2, sod-1, sod-2, somi-1, sop-2, sop-3, sor-3, sorf-1, spas-1, spat-1, spat-3, spc-1, spcs-2, spd-1, spd-5, spe-17, spe-36,
spe-39, spe-48, spgt-1, sphr-1, spig-12, spig-16, spig-18, spk-1, spn-4, spo-11, spop-1, spp-10, spp-15, sqd-1, sqrd-1, sqv-3, srbc-5, srdf-3, sre-1, sre-23, srh-16, srh-2, srh-269, srh-89, sri-19,
sri-5, srpa-68, srpr-1.2, srpr-2.2, srx-89, srz-42, srz-97, ssup-72, sta-1, sti-1, stip-1, stn-1, strl-1, sucl-1, suco-1, suds-3, sup-10, sup-17, sup-35, sup-5, sup-9, supr-1, swan-1, swp-1, sws-1,
swsn-3, swsn-4, swsn-6, swt-1, syd-2, syf-2, syf-3, sym-3, sym-4, symk-1, syp-3, syp-4, sys-1, syx-5, szy-20, T01B4.7, T01B4.t1, T01B6.8, T01B6.9, T01C3.2, T01C8.9, T01G1.2, T01G1.5, T01G1.6, T01G1.7,
T01H3.7, T01H3.8, T02E1.2, T02E1.9, T03E6.13, T03E6.t1, T03F7.10, T03F7.11, T03F7.14, T03F7.15, T03F7.8, T03G11.12, T03G11.13, T03G11.15, T03G11.9, T03G6.t1, T04A8.17, T04A8.8, T04B2.3, T04C10.7, T04C10.8, T04C12.16, T04C12.18, T04C12.22, T04C12.24,
T04C12.27, T04C12.29, T05A12.3, T05A12.4, T05A6.15, T05E11.10, T06C12.16, T06D8.11, T06D8.17, T06D8.9, T06E8.2, T06E8.4, T06E8.6, T06F4.5, T06H11.17, T06H11.18, T06H11.t2, T07A9.12, T07D3.12, T07D4.7, T07E3.4, T07F10.3, T07H6.7, T07H6.t2, T08B2.13,
T08B2.t1, T08B6.64, T08G5.11, T09A5.16, T09A5.17, T09B4.14, T09B4.16, T09B4.21, T09B4.5, T09B4.8, T09B4.t1, T09B4.t2, T09F3.2, T09F3.4, T09F3.6, T10B10.11, T10B10.14, T10B10.4, T10B10.t1, T10B10.t2, T10B5.13, T10B5.4, T10B9.11, T10B9.12, T10E9.2,
T10E9.8, T10G3.1, T11B7.6, T12A7.12, T12A7.6, T12D8.9, T13F2.2, T13F2.6, T13H2.9, T13H5.1, T14B1.1, T14B4.17, T14B4.3, T14B4.8, T14B4.t1, T14F9.16, T14F9.19, T14G11.1, T15B12.t1, T16D1.t1, T18D3.t1, T19B4.8, T19C11.3, T19C3.11, T19C4.11,
T19C4.16, T19C4.17, T19C4.19, T19C4.t1, T19E7.26, T20D4.13, T20F10.2, T20F7.1, T21B4.18, T21B4.t1, T21C9.14, T21G5.7, T22A3.11, T22A3.t1, T22B2.9, T22C1.1, T22C1.11, T22C1.12, T22C1.14, T22C1.17, T22E5.10, T23F11.10, T23F6.3, T23G11.11, T23G11.12,
T23G4.127, T23H2.3, T23H4.t1, T24A11.7, T24A11.8, T24B8.10, T24B8.12, T24B8.19, T24B8.22, T24B8.23, T24B8.7, T24H10.1, T24H10.11, T24H7.6, T25C12.7, T25E4.1, T25E4.3, T25E4.t1, T26A5.10, T26C11.10, T26C11.9, T26C11.t1, T26E3.13, T26G10.1, T27A1.1,
T27A3.12, T27A3.9, T27A8.8, T27D1.4, T27E9.2, T28A11.16, T28A11.2, T28B11.1, T28B11.14, T28B11.17, T28B11.18, T28B11.20, T28B4.14, T28B4.t1, T28B8.1, T28C12.8, T28D6.10, T28D6.13, T28D6.15, T28D6.t2, T28D9.1, T28D9.11, T28D9.13, T28D9.14, T28F2.2,
T28F4.1, taap-1, taf-10, taf-12, taf-4, taf-8, tag-124, tag-131, tag-18, tag-196, tag-266, tag-267, tag-278, tag-280, tag-281, tag-294, tag-322, tag-325, tag-335, tag-340, tag-353, tag-52, tag-65, tag-72, tag-77,
tasp-1, tax-6, tba-2, tbcd-1, tctn-1, ten-1, tent-5, tex-2, tftc-1, thoc-2, thoc-5, thoc-7, thum-1, tiar-1, tif-1A, tig-2, tim-1, timm-17B.1, tin-13, tkt-1, tln-1, tmed-10, tmem-107, tmem-131, tns-1,
tnt-3, toca-1, tofu-1, tomm-20, top-2, tos-1, tpp-2, tram-1, trap-1, trap-2, trap-3, tre-1, trm-1, trm-2A, trr-1, try-3, try-5, tsp-21, tsp-8, tsr-2, ttc-37, ttc-4, ttc-7, ttll-4, ttn-1,
ttr-16, ttr-17, ttr-36, ttr-45, ttr-6, tts-1, tub-2, tufm-2, twf-2, twk-10, twk-24, twk-43, twk-5, txbp-3, txdc-12.2, txdc-9, txt-13, tyr-3, uba-5, ubc-25, ubc-3, ubc-6, ubc-7, ubh-4, ubql-1,
ubxn-2, ubxn-3, ucr-1, ucr-2.1, ucr-2.2, ufd-2, ufd-3, uggt-1, ugtp-1, umps-1, unc-105, unc-108, unc-112, unc-115, unc-130, unc-14, unc-16, unc-22, unc-23, unc-27, unc-36, unc-54, unc-58, unc-62, unc-73,
unc-76, unc-84, unc-85, unc-89, unc-94, unc-96, unc-98, uncp-18, upb-1, use-1, usp-4, usp28, vab-10, VC5.2, vdac-1, VF15C11L.1, VF15C11L.2, VF23B12L.1, vha-1, vha-13, vha-16, vha-8, vha-9, vig-1, vkmt-1,
vpr-1, vps-20, vps-25, vps-32.1, vps-33.1, vps-33.2, vps-45, vps-51, vps-60, vps-72, vtip-1, vwa-8, W01A8.2, W01C9.6, W01D2.3, W01D2.8, W01D2.9, W02C12.4, W02H3.t1, W02H5.11, W02H5.17, W02H5.2, W03C9.11, W03C9.5, W03C9.9,
W03C9.t1, W03F8.4, W03G11.t1, W03H9.2, W04C9.4, W04D2.10, W04D2.11, W04D2.12, W04D2.14, W04D2.7, W05B5.1, W05H12.4, W06A7.10, W06A7.11, W06B11.7, W06B11.9, W06D4.3, W06H8.10, W06H8.11, W06H8.16, W06H8.5, W06H8.9, W07E6.5, W08A12.2, W08E12.7,
W08F4.3, W08G11.6, W09B6.4, W09D6.t1, W09D6.t2, W09G10.t2, W09G10.t3, W10C8.14, W10C8.8, WBGene00016041, WBGene00195249, wbp-4, wdr-23, wdr-5.3, wdr-60, wee-1.3, wht-3, wht-7, wip-1, wrm-1, wrt-3, wshc-2, wshc-4, wts-1, wve-1,
wwp-1, xbp-1, xnd-1, xnp-1, xpa-1, xpo-7, Y102E9.5, Y105C5A.1268, Y105C5A.1272, Y105C5B.t1, Y105C5B.t4, Y106G6A.7, Y106G6E.7, Y106G6H.16, Y110A2AL.t2, Y110A7A.24, Y110A7A.9, Y111B2A.12, Y111B2A.34, Y116F11A.8, Y116F11A.9, Y116F11A.t1, Y17D7C.3, Y17G7B.25, Y17G9B.5,
Y18D10A.3, Y18D10A.4, Y22D7AL.10, Y23H5B.10, Y23H5B.7, Y24D9A.10, Y24D9A.9, Y24F12A.1, Y25C1A.8, Y32B12B.2, Y32B12B.4, Y32F6A.5, Y34B4A.15, Y34B4A.2, Y34B4A.7, Y34D9A.3, Y37A1B.332, Y37A1B.333, Y37A1B.336, Y37A1B.337, Y37B11A.3, Y37D8A.2, Y37E11C.3, Y37E3.20, Y37E3.21,
Y37E3.22, Y37E3.27, Y37E3.29, Y38A10A.10, Y38A10A.8, Y38E10A.22, Y38E10A.24, Y38E10A.t1, Y38F2AR.14, Y38F2AR.16, Y39A1A.21, Y39A1A.22, Y39A1A.28, Y39A3CL.7, Y39B6A.43, Y39E4B.6, Y39G8B.2, Y40C5A.16, Y40C5A.17, Y41C4A.24, Y41D4A.4, Y41D4A.6, Y41D4A.7, Y41D4B.4, Y41E3.459,
Y41G9A.15, Y43D4A.t2, Y43E12A.6, Y43F4A.5, Y43F4A.6, Y43F4A.t2, Y43F8B.1, Y43F8B.2, Y43F8C.22, Y43F8C.3, Y46E12BL.2, Y47D3A.1, Y47H9C.14, Y47H9C.8, Y48A6C.4, Y48B6A.18, Y48B6A.21, Y48B6A.23, Y49A10A.2, Y49F6B.2, Y49F6B.8, Y4C6B.3, Y4C6B.t1, Y50D4C.10, Y50D4C.5,
Y51H4A.939, Y51H7BR.9, Y51H7BR.t1, Y53C12B.1, Y53F4B.47, Y53F4B.48, Y53G8AM.8, Y53H1A.2, Y53H1B.2, Y54E10A.10, Y54E5B.6, Y54G11A.17, Y54G11A.2, Y54G2A.45, Y54G2A.67, Y54G2A.70, Y54G2A.t3, Y55F3AR.2, Y55F3BR.17, Y55F3BR.9, Y57A10A.40, Y57E12AL.1, Y57E12AL.6, Y57E12B.5, Y57E12B.7,
Y57E12B.8, Y57G11C.1135, Y57G11C.22, Y57G11C.3, Y57G11C.5, Y59A8B.24, Y59E1B.5, Y59E1B.t2, Y59H11AR.6, Y5F2A.3, Y60A3A.21, Y61A9LA.12, Y62E10A.20, Y62F5A.12, Y65B4BR.10, Y67A10A.14, Y67D2.5, Y67H2A.10, Y69E1A.11, Y69E1A.12, Y69E1A.15, Y69E1A.5, Y69E1A.9, Y69H2.15, Y71A12B.18,
Y71F9AL.19, Y71F9AL.21, Y71F9AL.9, Y71F9AM.7, Y71F9AR.2, Y71F9B.21, Y71G12B.30, Y71G12B.35, Y71H2AM.20, Y73B6BL.29, Y73F8A.1160, Y73F8A.1162, Y73F8A.12, Y73F8A.13, Y73F8A.37, Y73F8A.t4, Y74C9A.6, Y75B12B.11, Y75B12B.12, Y75B12B.16, Y75B8A.23, Y75B8A.31, Y77E11A.7, Y7A9D.62, Y7A9D.63,
Y7A9D.65, Y7A9D.66, Y7A9D.t2, Y7A9D.t3, Y81G3A.1, Y82E9BR.27, Y82E9BR.3, Y82E9BR.30, Y94H6A.3, Y97E10AR.1, Y97E10C.1, yars-2, ymel-1, zak-1, ZC21.10, ZC239.6, ZC328.5, ZC328.6, ZC328.7, ZC410.9, ZC412.12, ZC412.3, ZC412.5, ZC412.t1, ZC412.t2,
ZC443.3, ZC443.8, ZC455.t1, ZC477.3, ZC506.1, ZC64.5, zfp-1, zfp-3, zfr-1, zig-1, zig-6, zig-7, zip-2, zip-4, zip-9, zipt-11, zipt-7.2, zipt-9, ZK1248.15, ZK1248.19, ZK1248.21, ZK1290.22, ZK1290.5, ZK1321.4, ZK1321.5,
ZK154.4, ZK154.5, ZK154.t5, ZK20.8, ZK20.9, ZK265.10, ZK265.11, ZK287.11, ZK287.7, ZK418.5, ZK470.9, ZK484.10, ZK484.11, ZK484.6, ZK484.9, ZK507.t1, ZK546.18, ZK563.8, ZK563.t1, ZK593.13, ZK593.14, ZK617.11, ZK617.13, ZK617.7, ZK617.8,
ZK622.4, ZK622.8, ZK622.t1, ZK632.2, ZK632.9, ZK643.2, ZK643.5, ZK643.9, ZK652.15, ZK675.6, ZK678.11, ZK678.t1, ZK682.10, ZK682.9, ZK688.5, ZK721.6, ZK783.8, ZK783.t1, ZK792.10, ZK809.8, ZK816.3, ZK816.8, ZK816.9, ZK822.t1, ZK829.7,
ZK84.14, ZK867.17, ZK867.19, ZK867.22, ZK867.4, ZK899.10, ZK899.9, ZK899.t1, ZK970.10, ZK970.11, ZK973.1, ZK973.11, ZK973.8, ZK994.7, ZK994.t2, ztf-23, ztf-27, ztf-7, ztf-9, zwl-1, zyg-1, zyx-1, zzz-1
